achromatopsia 6
Rattus norvegicus, Alliance of Genome Resources disease annotations

A cone dystrophy that is characterized by reduced visual acuity, photoaversion, night blindness, and abnormal color vision and that has material basis in mutation in the gene encoding the gamma subunit of cone cGMP-phosphodiesterase (PDE6H) on chromosome 12p13.

Identifier: DOID:0081025
Synonyms: ACHM6; cone dystrophy with night blindness and supernormal rod responses, PDE6H-related; RCD3A; retinal cone dystrophy 3A
Parent terms: is a cone dystrophy; is a achromatopsia
Evidence codes: IEA electronic annotation

Associated genes (1):
- Pde6h (phosphodiesterase 6H): implicated via orthology, IEA based on PDE6H (Hsa)
